# Rotator Cuff Injuries

Organism: Homo sapiens
Source: Rat Genome Database disease ontology annotations
Evidence codes: ISO sequence orthology

Injuries to the ROTATOR CUFF of the shoulder joint.

Genes annotated directly (2):
- TREM1 (triggering receptor expressed on myeloid cells 1): ISO PMID:29891998
- NGF (nerve growth factor): ISO PMID:30146165

Identifier: DOID:9002224
Synonyms: Glenoid Labral Tear; Glenoid Labral Tears; Rotator Cuff Injury; Rotator Cuff Tear; Rotator Cuff Tears; Rotator Cuff Tendinitides
Parent terms: is a Shoulder Injuries; is a Rupture; is a Tendon Injuries
